Organism: Homo sapiens
Source: miEAA, GO Annotations indirect mature (part 2 of 2)

microRNAs, continued:
hsa-miR-129-2-3p, hsa-miR-378e, hsa-miR-519e-3p, hsa-miR-4693-3p, hsa-miR-24-3p, hsa-miR-5010-3p, hsa-miR-4287, hsa-miR-4715-5p, hsa-miR-409-3p, hsa-miR-3925-3p, hsa-miR-6818-5p, hsa-miR-4662b, hsa-miR-3194-3p, hsa-miR-3123, hsa-miR-424-5p, hsa-miR-153-5p, hsa-miR-3689d, hsa-miR-5582-5p, hsa-miR-1295b-5p, hsa-miR-619-3p, hsa-miR-4427, hsa-miR-4709-3p, hsa-miR-1321, hsa-miR-4747-5p, hsa-miR-378i,
hsa-miR-548e-3p, hsa-miR-1255b-5p, hsa-miR-3165, hsa-miR-4538, hsa-miR-140-3p, hsa-miR-590-3p, hsa-miR-5588-3p, hsa-miR-1245b-3p, hsa-miR-6165, hsa-miR-548am-5p, hsa-miR-1276, hsa-miR-4496, hsa-miR-3162-5p, hsa-miR-504-5p, hsa-miR-548k, hsa-miR-125b-2-3p, hsa-miR-3652, hsa-miR-5689, hsa-miR-3612, hsa-miR-5197-3p, hsa-miR-7-5p, hsa-miR-4795-3p, hsa-miR-523-5p, hsa-miR-598-3p, hsa-miR-200b-3p,
hsa-miR-875-3p, hsa-miR-224-5p, hsa-miR-6746-5p, hsa-miR-4735-3p, hsa-miR-4325, hsa-miR-6798-3p, hsa-miR-2276-3p, hsa-miR-924, hsa-miR-6501-5p, hsa-miR-6726-5p, hsa-miR-106b-5p, hsa-miR-4672, hsa-miR-5088-3p, hsa-miR-615-3p, hsa-miR-194-5p, hsa-miR-205-3p, hsa-miR-1255a, hsa-miR-30a-5p, hsa-miR-508-3p, hsa-miR-1258, hsa-miR-4520-2-3p, hsa-miR-6867-5p, hsa-miR-941, hsa-miR-6086, hsa-miR-619-5p,
hsa-miR-196a-5p, hsa-miR-103b, hsa-miR-4643, hsa-miR-3606-5p, hsa-miR-19a-3p, hsa-miR-4309, hsa-miR-4782-5p, hsa-miR-506-5p, hsa-miR-5006-3p, hsa-miR-620, hsa-miR-4725-3p, hsa-miR-335-3p, hsa-miR-877-3p, hsa-miR-30e-5p, hsa-miR-548m, hsa-miR-378c, hsa-miR-33b-5p, hsa-miR-548aa, hsa-miR-5003-3p, hsa-miR-7157-3p, hsa-miR-6891-3p, hsa-miR-3125, hsa-miR-3605-5p, hsa-miR-3129-5p, hsa-miR-3672,
hsa-miR-6126, hsa-miR-6134, hsa-miR-6501-3p, hsa-miR-3689b-5p, hsa-miR-301a-3p, hsa-miR-2355-3p, hsa-miR-6074, hsa-miR-3664-3p, hsa-miR-616-3p, hsa-miR-5001-3p, hsa-miR-152-3p, hsa-miR-6072, hsa-miR-6508-3p, hsa-miR-920, hsa-miR-181d-3p, hsa-miR-6757-3p, hsa-miR-223-5p, hsa-miR-3176, hsa-miR-6733-3p, hsa-miR-26b-3p, hsa-miR-26a-5p, hsa-miR-513b-3p, hsa-miR-3180-3p, hsa-miR-99a-5p, hsa-miR-374c-5p,
hsa-miR-5696, hsa-miR-433-3p, hsa-miR-4316, hsa-miR-1297, hsa-miR-5579-5p, hsa-miR-2355-5p, hsa-miR-874-3p, hsa-miR-200c-3p, hsa-miR-216a-5p, hsa-miR-29b-1-5p, hsa-miR-759, hsa-miR-615-5p, hsa-miR-675-5p, hsa-miR-218-2-3p, hsa-miR-6077, hsa-miR-23b-5p, hsa-miR-664a-3p, hsa-miR-942-5p, hsa-miR-4682, hsa-miR-2392, hsa-miR-569, hsa-miR-5787, hsa-miR-6790-3p, hsa-miR-6830-3p, hsa-miR-7108-3p,
hsa-miR-6722-5p, hsa-miR-592, hsa-miR-8079, hsa-miR-2054, hsa-miR-4780, hsa-miR-92a-2-5p, hsa-miR-4694-3p, hsa-miR-4770, hsa-miR-502-3p, hsa-miR-4513, hsa-miR-6858-5p, hsa-miR-606, hsa-miR-6813-3p, hsa-miR-138-5p, hsa-miR-4753-3p, hsa-miR-6854-5p, hsa-miR-7111-3p, hsa-miR-4675, hsa-miR-9-5p, hsa-miR-4638-3p, hsa-miR-144-3p, hsa-miR-377-5p, hsa-miR-548t-3p, hsa-miR-548ai, hsa-miR-3937,
hsa-miR-1250-3p, hsa-miR-125b-1-3p, hsa-miR-7159-5p, hsa-miR-6742-3p, hsa-miR-892b, hsa-miR-185-3p, hsa-miR-452-5p, hsa-miR-1197, hsa-miR-548av-5p, hsa-miR-2115-3p, hsa-miR-96-3p, hsa-miR-6507-5p, hsa-miR-483-3p, hsa-miR-4324, hsa-miR-379-5p, hsa-miR-762, hsa-miR-5706, hsa-miR-2467-3p, hsa-miR-3142, hsa-miR-1299, hsa-miR-4516, hsa-miR-574-5p, hsa-miR-216a-3p, hsa-miR-494-3p, hsa-miR-218-1-3p,
hsa-miR-891a-3p, hsa-miR-4510, hsa-miR-19b-3p, hsa-miR-6749-3p, hsa-miR-3195, hsa-miR-31-5p, hsa-miR-548a-5p, hsa-miR-567, hsa-miR-548ad-5p, hsa-miR-5680, hsa-miR-6893-5p, hsa-miR-6800-3p, hsa-miR-6818-3p, hsa-miR-449b-3p, hsa-miR-662, hsa-miR-629-3p, hsa-miR-19b-1-5p, hsa-miR-4485-5p, hsa-miR-1246, hsa-miR-6516-5p, hsa-miR-4771, hsa-miR-3614-5p, hsa-miR-6133, hsa-miR-206, hsa-miR-4450,
hsa-miR-6778-5p, hsa-miR-7153-5p, hsa-miR-5682, hsa-miR-6879-3p, hsa-miR-211-3p, hsa-miR-103a-2-5p, hsa-miR-3655, hsa-miR-371b-5p, hsa-miR-6727-5p, hsa-miR-5011-3p, hsa-miR-3192-5p, hsa-miR-548ak, hsa-miR-6732-3p, hsa-miR-4441, hsa-miR-1298-3p, hsa-miR-8059, hsa-miR-610, hsa-miR-1243, hsa-miR-4277, hsa-miR-3918, hsa-miR-4663, hsa-miR-6783-3p, hsa-miR-212-5p, hsa-miR-1305, hsa-miR-1233-5p,
hsa-miR-5192, hsa-miR-6737-3p, hsa-miR-6721-5p, hsa-miR-212-3p, hsa-miR-33a-3p, hsa-miR-4728-5p, hsa-miR-633, hsa-miR-128-3p, hsa-miR-382-5p, hsa-miR-6747-5p, hsa-miR-135b-3p, hsa-miR-548an, hsa-miR-320d, hsa-miR-4799-3p, hsa-miR-6855-3p, hsa-miR-3127-5p, hsa-miR-548ao-3p, hsa-miR-1292-3p, hsa-miR-1976, hsa-miR-30b-3p, hsa-miR-155-5p, hsa-miR-6851-5p, hsa-miR-3141, hsa-miR-30c-2-3p, hsa-miR-490-3p,
hsa-miR-3916, hsa-miR-183-5p, hsa-miR-542-5p, hsa-miR-541-5p, hsa-miR-27a-5p, hsa-miR-129-5p, hsa-miR-4306, hsa-miR-518e-5p, hsa-miR-202-5p, hsa-miR-6829-3p, hsa-miR-624-5p, hsa-miR-6720-5p, hsa-miR-4279, hsa-miR-197-5p, hsa-miR-548au-3p, hsa-miR-6743-5p, hsa-miR-132-3p, hsa-miR-372-5p, hsa-miR-6784-3p, hsa-miR-6130, hsa-miR-3646, hsa-miR-6795-5p, hsa-miR-4439, hsa-miR-3714, hsa-miR-142-3p,
hsa-miR-3140-5p, hsa-miR-135b-5p, hsa-miR-450b-5p, hsa-miR-4499, hsa-miR-373-5p, hsa-miR-6769b-5p, hsa-miR-4457, hsa-miR-346, hsa-miR-564, hsa-miR-378h, hsa-miR-3924, hsa-miR-1231, hsa-miR-6856-5p, hsa-miR-4777-5p, hsa-miR-6812-3p, hsa-miR-6832-3p, hsa-miR-3667-3p, hsa-miR-548ba, hsa-miR-191-5p, hsa-miR-512-5p, hsa-miR-8485, hsa-miR-5000-5p, hsa-miR-6857-5p, hsa-miR-548h-5p, hsa-miR-3154,
hsa-miR-6769b-3p, hsa-miR-548h-3p, hsa-miR-17-3p, hsa-miR-6745, hsa-miR-2110, hsa-miR-5194, hsa-miR-6814-5p, hsa-miR-3919, hsa-miR-493-3p, hsa-miR-3149, hsa-miR-17-5p, hsa-let-7i-5p, hsa-miR-6755-5p, hsa-miR-3934-5p, hsa-miR-3138, hsa-miR-548x-5p, hsa-miR-1287-3p, hsa-miR-3978, hsa-miR-519c-3p, hsa-miR-587, hsa-miR-4530, hsa-miR-660-5p, hsa-miR-4691-3p, hsa-miR-1264, hsa-miR-1224-5p,
hsa-miR-1288-5p, hsa-miR-376a-3p, hsa-miR-5196-5p, hsa-miR-4308, hsa-miR-6799-5p, hsa-miR-7515, hsa-miR-3137, hsa-miR-4529-3p, hsa-miR-4423-5p, hsa-miR-4749-5p, hsa-miR-519a-3p, hsa-miR-486-5p, hsa-miR-2276-5p, hsa-miR-7110-3p, hsa-miR-3159, hsa-miR-6513-5p, hsa-miR-1207-5p, hsa-miR-4795-5p, hsa-miR-6837-5p, hsa-miR-4679, hsa-miR-6769a-5p, hsa-miR-208a-5p, hsa-miR-4255, hsa-miR-372-3p, hsa-miR-513c-3p,
hsa-miR-1185-5p, hsa-miR-4724-5p, hsa-miR-4280, hsa-miR-4653-3p, hsa-miR-6805-5p, hsa-miR-10b-5p, hsa-miR-1207-3p, hsa-miR-375-3p, hsa-miR-3132, hsa-miR-4801, hsa-miR-185-5p, hsa-miR-3189-5p, hsa-miR-500a-3p, hsa-miR-3185, hsa-miR-4775, hsa-miR-6766-5p, hsa-miR-548az-5p, hsa-miR-382-3p, hsa-miR-93-5p, hsa-miR-215-5p, hsa-miR-3177-3p, hsa-miR-500b-3p, hsa-miR-658, hsa-miR-4728-3p, hsa-miR-378f,
hsa-miR-298, hsa-miR-5001-5p, hsa-miR-193b-3p, hsa-miR-30c-1-3p, hsa-miR-7106-5p, hsa-miR-324-5p, hsa-miR-940, hsa-miR-4659a-5p, hsa-miR-497-5p, hsa-miR-6811-3p, hsa-miR-8063, hsa-miR-1224-3p, hsa-miR-489-3p, hsa-miR-95-5p, hsa-miR-1225-3p, hsa-miR-3064-3p, hsa-miR-3529-3p, hsa-miR-223-3p, hsa-miR-3675-3p, hsa-miR-6779-5p, hsa-miR-4253, hsa-miR-2114-5p, hsa-miR-6722-3p, hsa-miR-3153, hsa-miR-122b-5p,
hsa-miR-6873-3p, hsa-miR-526b-3p, hsa-miR-6507-3p, hsa-miR-2467-5p, hsa-miR-6838-3p, hsa-miR-887-5p, hsa-miR-6864-5p, hsa-miR-8089, hsa-miR-150-5p, hsa-miR-8057, hsa-miR-4328, hsa-miR-6855-5p, hsa-miR-4466, hsa-miR-3691-3p, hsa-miR-1249-5p, hsa-miR-92b-3p, hsa-miR-1260b, hsa-miR-5571-3p, hsa-miR-451a, hsa-miR-4522, hsa-miR-548f-3p, hsa-miR-3689a-3p, hsa-miR-3613-3p, hsa-miR-6848-5p, hsa-miR-496,
hsa-miR-6764-5p, hsa-miR-586, hsa-miR-34b-3p, hsa-miR-708-5p, hsa-miR-6882-5p, hsa-miR-4782-3p, hsa-miR-3689a-5p, hsa-miR-7845-5p, hsa-miR-4781-3p, hsa-miR-6504-3p, hsa-miR-4447, hsa-miR-3620-5p, hsa-miR-625-3p, hsa-miR-4484, hsa-miR-3157-5p, hsa-miR-1180-5p, hsa-miR-5698, hsa-miR-1247-5p, hsa-miR-4424, hsa-miR-361-3p, hsa-miR-199a-3p, hsa-miR-1233-3p, hsa-miR-548ab, hsa-miR-2278, hsa-miR-424-3p,
hsa-miR-3614-3p, hsa-miR-4514, hsa-miR-324-3p, hsa-miR-6862-3p, hsa-miR-499a-3p, hsa-miR-605-5p, hsa-miR-146a-5p, hsa-miR-559, hsa-miR-32-5p, hsa-miR-4727-5p, hsa-miR-6514-3p, hsa-miR-4787-5p, hsa-miR-107, hsa-miR-6800-5p, hsa-miR-4789-5p, hsa-miR-302b-5p, hsa-miR-130b-3p, hsa-miR-432-3p, hsa-miR-4480, hsa-miR-1910-3p, hsa-miR-4639-5p, hsa-miR-6867-3p, hsa-miR-4295, hsa-miR-302c-3p, hsa-miR-4665-5p,
hsa-miR-4707-5p, hsa-miR-4762-5p, hsa-miR-4762-3p, hsa-miR-6760-5p, hsa-miR-3173-3p, hsa-miR-4688, hsa-miR-4421, hsa-miR-4317, hsa-miR-6801-5p, hsa-miR-4290, hsa-miR-103a-3p, hsa-miR-570-3p, hsa-miR-4716-5p, hsa-miR-208a-3p, hsa-miR-4486, hsa-miR-4735-5p, hsa-miR-8072, hsa-miR-196b-5p, hsa-miR-520f-3p, hsa-miR-550b-2-5p, hsa-miR-323a-3p, hsa-miR-4310, hsa-miR-3180, hsa-miR-6767-3p, hsa-miR-519a-5p,
hsa-miR-6847-3p, hsa-miR-6891-5p, hsa-miR-663a, hsa-miR-31-3p, hsa-miR-34a-5p, hsa-miR-6892-3p, hsa-miR-3666, hsa-miR-3667-5p, hsa-miR-769-5p, hsa-miR-1285-5p, hsa-miR-9500, hsa-miR-4739, hsa-miR-125b-5p, hsa-miR-4498, hsa-miR-208b-3p, hsa-miR-548t-5p, hsa-miR-130a-3p, hsa-miR-664a-5p, hsa-miR-6083, hsa-miR-133a-3p, hsa-miR-6821-3p, hsa-miR-548v, hsa-miR-5008-5p, hsa-miR-4765, hsa-miR-3681-3p,
hsa-miR-4645-3p, hsa-miR-1269b, hsa-miR-623, hsa-miR-29a-3p, hsa-miR-670-5p, hsa-miR-505-5p, hsa-miR-1288-3p, hsa-miR-595, hsa-miR-6808-5p, hsa-miR-361-5p, hsa-miR-1914-5p, hsa-miR-186-5p, hsa-miR-550a-3-5p, hsa-miR-6090, hsa-miR-499b-3p, hsa-miR-3928-5p, hsa-miR-548as-3p, hsa-miR-6827-3p, hsa-miR-335-5p, hsa-miR-501-5p, hsa-miR-3187-3p, hsa-miR-4500, hsa-miR-4291, hsa-miR-4783-5p, hsa-miR-10a-5p,
hsa-miR-578, hsa-miR-891b, hsa-miR-3928-3p, hsa-miR-3160-3p, hsa-miR-4756-3p, hsa-miR-6751-3p, hsa-miR-4476, hsa-miR-4659a-3p, hsa-miR-944, hsa-miR-4786-5p, hsa-miR-6787-3p, hsa-miR-7154-5p, hsa-miR-203a-3p, hsa-miR-25-5p, hsa-miR-6763-5p, hsa-miR-1247-3p, hsa-miR-599, hsa-miR-520c-5p, hsa-miR-6846-3p, hsa-miR-3927-3p, hsa-miR-6788-3p, hsa-miR-6786-5p, hsa-miR-4654, hsa-miR-370-3p, hsa-miR-186-3p,
hsa-miR-6744-5p, hsa-let-7c-5p, hsa-miR-4742-5p, hsa-miR-8073, hsa-miR-3941, hsa-miR-19a-5p, hsa-miR-6845-3p, hsa-miR-34a-3p, hsa-miR-219b-5p, hsa-miR-101-3p, hsa-miR-4435, hsa-miR-4297, hsa-miR-1262, hsa-miR-199a-5p, hsa-miR-1252-5p, hsa-miR-8070, hsa-miR-490-5p, hsa-miR-6817-3p, hsa-miR-466, hsa-miR-1236-3p, hsa-miR-487a-5p, hsa-miR-624-3p, hsa-miR-6715b-3p, hsa-miR-548c-5p, hsa-miR-6129,
hsa-miR-4524b-5p, hsa-miR-8078, hsa-miR-577, hsa-miR-454-5p, hsa-miR-7-2-3p, hsa-miR-532-5p, hsa-miR-21-5p, hsa-miR-520g-5p, hsa-miR-6817-5p, hsa-miR-625-5p, hsa-miR-556-3p, hsa-miR-4462, hsa-miR-4647, hsa-miR-8069, hsa-miR-668-3p, hsa-miR-515-5p, hsa-miR-4667-5p, hsa-miR-584-5p, hsa-miR-4659b-3p, hsa-miR-378j, hsa-miR-6758-5p, hsa-miR-6511b-3p, hsa-miR-6089, hsa-miR-551b-5p, hsa-miR-4743-3p,
hsa-miR-1587, hsa-miR-7977, hsa-miR-4458, hsa-miR-526a-5p, hsa-miR-431-5p, hsa-miR-6771-5p, hsa-miR-6511a-5p, hsa-miR-4293, hsa-miR-3909, hsa-miR-3682-5p, hsa-miR-6734-3p, hsa-miR-6893-3p, hsa-miR-92b-5p, hsa-miR-3913-5p, hsa-miR-7114-3p, hsa-miR-943, hsa-miR-6819-3p, hsa-miR-92a-3p, hsa-miR-3148, hsa-miR-124-5p, hsa-miR-8058, hsa-miR-4422, hsa-miR-876-3p, hsa-miR-6836-3p, hsa-miR-4292,
hsa-miR-6841-3p, hsa-miR-5009-5p, hsa-miR-1178-3p, hsa-miR-4773, hsa-miR-148a-5p, hsa-miR-7843-3p, hsa-miR-4726-5p, hsa-miR-4256, hsa-miR-938, hsa-miR-1279, hsa-miR-6843-3p, hsa-miR-6838-5p, hsa-miR-6866-5p, hsa-miR-571, hsa-miR-4764-5p, hsa-miR-889-3p, hsa-miR-451b, hsa-miR-509-3-5p, hsa-miR-6816-5p, hsa-miR-3074-5p, hsa-miR-6844, hsa-miR-214-5p, hsa-miR-580-5p, hsa-miR-1263, hsa-miR-6768-3p,
hsa-miR-4252, hsa-miR-3190-5p, hsa-miR-5010-5p, hsa-miR-5703, hsa-miR-144-5p, hsa-miR-5587-3p, hsa-miR-1234-3p, hsa-miR-4685-5p, hsa-miR-4697-3p, hsa-miR-93-3p, hsa-miR-153-3p, hsa-miR-4505, hsa-miR-6895-3p, hsa-miR-602, hsa-miR-26a-2-3p, hsa-miR-522-5p, hsa-miR-4524a-5p, hsa-miR-8066, hsa-miR-203a-5p, hsa-miR-7156-3p, hsa-miR-766-3p, hsa-miR-654-5p, hsa-miR-6128, hsa-miR-1911-3p, hsa-miR-1296-3p,
hsa-miR-4713-5p, hsa-miR-4699-5p, hsa-miR-6764-3p, hsa-miR-4524b-3p, hsa-miR-3179, hsa-miR-936, hsa-miR-4470, hsa-miR-5589-5p, hsa-miR-5002-5p, hsa-miR-935, hsa-miR-4474-5p, hsa-miR-4646-3p, hsa-miR-8075, hsa-miR-6894-3p, hsa-miR-570-5p, hsa-miR-6868-3p, hsa-miR-1245b-5p, hsa-miR-328-3p, hsa-miR-7704, hsa-miR-10a-3p, hsa-miR-142-5p, hsa-miR-6754-3p, hsa-miR-495-3p, hsa-miR-6889-5p, hsa-miR-7155-5p,
hsa-miR-3121-5p, hsa-miR-3182, hsa-miR-25-3p, hsa-miR-516a-5p, hsa-miR-6888-3p, hsa-miR-6741-3p, hsa-miR-3679-3p, hsa-miR-4722-3p, hsa-miR-4455, hsa-miR-4669, hsa-miR-6884-5p, hsa-miR-4768-3p, hsa-miR-6885-5p, hsa-miR-30b-5p, hsa-miR-4796-3p, hsa-miR-656-3p, hsa-miR-589-3p, hsa-miR-27a-3p, hsa-miR-548ac, hsa-miR-5687, hsa-miR-8080, hsa-miR-4690-3p, hsa-miR-593-5p, hsa-miR-6792-3p, hsa-miR-301b-3p,
hsa-miR-181a-5p, hsa-miR-6849-3p, hsa-let-7f-5p, hsa-miR-3065-3p, hsa-miR-6798-5p, hsa-miR-874-5p, hsa-miR-147a, hsa-miR-3912-3p, hsa-miR-4700-5p, hsa-miR-513a-3p, hsa-miR-4518, hsa-miR-6883-5p, hsa-miR-1307-3p, hsa-miR-199b-3p, hsa-miR-4330, hsa-miR-4494, hsa-miR-4746-3p, hsa-miR-29a-5p, hsa-miR-876-5p, hsa-miR-650, hsa-miR-5583-3p, hsa-miR-6895-5p, hsa-miR-6775-5p, hsa-miR-6859-5p, hsa-miR-580-3p,
hsa-miR-1265, hsa-miR-3663-5p, hsa-miR-302e, hsa-miR-124-3p, hsa-miR-548ao-5p, hsa-miR-3168, hsa-miR-29b-2-5p, hsa-miR-5582-3p, hsa-miR-7112-3p, hsa-miR-665, hsa-miR-6768-5p, hsa-miR-1911-5p, hsa-miR-4695-5p, hsa-miR-30d-5p, hsa-miR-199b-5p, hsa-miR-4756-5p, hsa-miR-195-5p, hsa-miR-4418, hsa-miR-4677-5p, hsa-miR-744-3p, hsa-miR-6835-3p, hsa-miR-2681-3p, hsa-miR-4733-3p, hsa-miR-1304-3p, hsa-miR-6832-5p,
hsa-miR-1281, hsa-miR-1245a, hsa-miR-425-5p, hsa-miR-4488, hsa-let-7c-3p, hsa-miR-616-5p, hsa-miR-4794, hsa-let-7g-5p, hsa-miR-1298-5p, hsa-miR-520e-3p, hsa-miR-514b-5p, hsa-miR-548l, hsa-miR-3155b, hsa-miR-548at-5p, hsa-miR-4691-5p, hsa-miR-6791-5p, hsa-miR-501-3p, hsa-miR-6748-3p, hsa-miR-378d, hsa-miR-423-5p, hsa-miR-6871-5p, hsa-miR-550a-3p, hsa-miR-6866-3p, hsa-miR-4731-3p, hsa-miR-1261,
hsa-miR-6839-5p

microRNA set: G protein-coupled receptor signaling pathway (GO:0007186)
